GCM2 (Homo sapiens): relations recorded in curated interaction databases

GCM2 interacts with CEACAM6 (IntAct/BioGRID) [PMID 32296183]; CRX (IntAct/BioGRID) [PMID 25416956, 25910212, 29892012, 31515488, 32296183]; CSTF1 (IntAct/BioGRID) [PMID 28514442]; DOK3 (IntAct/BioGRID) [PMID 32296183]; ECM1 (IntAct/BioGRID) [PMID 32296183]; FHL3 (IntAct/BioGRID) [PMID 25416956, 25910212, 29892012, 31515488, 32296183]; GPSM1 (IntAct/BioGRID) [PMID 32296183]; GSC2 (IntAct/BioGRID) [PMID 32296183]; HOXA1 (IntAct/BioGRID) [PMID 32296183]; HSF2BP (IntAct/BioGRID) [PMID 32296183]; HSFY1 (IntAct/BioGRID) [PMID 25416956, 25910212, 29892012, 31515488, 32296183]; HSFY2 (IntAct/BioGRID) [PMID 25416956, 25910212, 29892012, 31515488, 32296183]; JMJD7 (IntAct/BioGRID) [PMID 32296183]; KRTAP6-2 (IntAct/BioGRID) [PMID 32296183]; KRTAP7-1 (IntAct/BioGRID) [PMID 32296183]; KRTAP8-1 (IntAct/BioGRID) [PMID 32296183]; LASP1 (IntAct/BioGRID) [PMID 32296183]; LHX3 (IntAct/BioGRID) [PMID 32296183]; MEOX2 (BioGRID) [PMID 32296183]; MYOZ3 (IntAct/BioGRID) [PMID 32296183]; PAX6 (IntAct/BioGRID) [PMID 32296183]; PAX8 (IntAct/BioGRID) [PMID 32296183]; PLEKHG4 (IntAct/BioGRID) [PMID 32296183]; POU6F2 (IntAct/BioGRID) [PMID 32296183]; RBPMS (IntAct/BioGRID) [PMID 25416956, 25910212, 29892012, 31515488].
GCM2 interacts with RUSC1 (IntAct/BioGRID) [PMID 32296183]; SSBP1 (IntAct/BioGRID) [PMID 32296183]; TBX19 (IntAct/BioGRID) [PMID 32296183]; TOX3 (BioGRID) [PMID 32296183]; TRAF1 (IntAct/BioGRID) [PMID 32296183]; USP54 (IntAct/BioGRID) [PMID 32296183]; WWOX (IntAct/BioGRID) [PMID 32296183]; YPEL3 (BioGRID) [PMID 32296183]; ZMIZ2 (IntAct/BioGRID) [PMID 32296183]; ZNF34 (BioGRID) [PMID 32296183].